Organism: Salmonella enterica Typhimurium LT2
Source: iModulonDB, dataset core
Method: independent component analysis of an RNA expression compendium
Expression variance explained: 0.98%

Member genes:
- STM0081: putative secreted protein
- STM0306: homolog of sapA [Cell wall/membrane/envelope biogenesis]
- rna (STM0617): RNase I [Translation, ribosomal structure and biogenesis]
- pagP (STM0628): PhoPQ-activated gene [Cell wall/membrane/envelope biogenesis]
- ybjX (STM0940): homolog of virK [Function unknown]
- phoQ (STM1230): sensory kinase protein in two-component regulatory system with PhoP [Signal transduction mechanisms]
- phoP (STM1231): response regulator in two-component regulatory system with PhoQ [Transcription]
- pagC (STM1246): reduced macrophage survival protein [Cell wall/membrane/envelope biogenesis]
- STM1254: putative outer membrane lipoprotein [Cell wall/membrane/envelope biogenesis]
- STM1269: putative chorismate mutase [Cell wall/membrane/envelope biogenesis]
- STM1329: putative inner membrane protein
- ydiR (STM1353): putative electron transfer flavoprotein [Energy production and conversion]
- slyB (STM1445): putative outer membrane lipoprotein [Cell wall/membrane/envelope biogenesis]
- rstA (STM1475): response regulator in two-component regulatory system with RstB (OmpR family) [Transcription]
- pqaA (STM1544): PhoPQ-regulated protein [Function unknown]
- STM1583: putative cytoplasmic protein
- pdgL (STM1599): Periplasmic dipeptidase [Cell wall/membrane/envelope biogenesis]
- ugtL (STM1601): putative membrane protein
- yoaE (STM1828): putative inner membrane protein [Inorganic ion transport and metabolism]
- STM1854: putative inner membrane protein
- STM1939: putative glucose-6-phosphate dehydrogenase
- STM1941: putative inner membrane protein
- yeiU (STM2213): putative permease [Lipid transport and metabolism]
- STM2245: putative outer membrane protein [Function unknown]
- pmrD (STM2304): polymyxin resistance protein B [Function unknown]
- pgtE (STM2395): outer membrane protein E [Cell wall/membrane/envelope biogenesis]
- STM2780: pipB-like protein [Function unknown]
- virK (STM2781): virK-like protein [Function unknown]
- mig-14 (STM2782): putative transcription activator [Cell wall/membrane/envelope biogenesis]
- STM2868: putative cytoplasmic protein
- orgA (STM2869): putative flagellar biosynthesis/type III secretory pathway protein [Function unknown]
- STM3595: putative phosphatase [Lipid transport and metabolism]
- mgtC (STM3764): Mg2+ transport protein [Function unknown]
- yicL (STM3765): putative permease [Amino acid transport and metabolism]
- ushB (STM4064): CDP-diacylglycerol phosphotidylhydrolase [Lipid transport and metabolism]
- yjbA (STM4226): putative inner membrane protein [Function unknown]
- phnO (STM4287): putative regulator in phn operon [Transcription]
- phoN (STM4319): non-specific acid phosphatase [Cell wall/membrane/envelope biogenesis]
- yjeH (STM4328): putative transporter [Amino acid transport and metabolism]
- STM4504: putative cytoplasmic protein
- mdoB (STM4541): phosphoglycerol transferase I [Cell wall/membrane/envelope biogenesis]

iModulon: unchar-6 iModulon
Category: Uncharacterized
